Organism: Mus musculus
Source: miEAA, miRPathDB GO Cellular component mature

microRNAs (5):
- mmu-miR-27a-5p
- mmu-miR-3093-3p
- mmu-miR-3964
- mmu-miR-615-5p
- mmu-miR-1901

microRNA set: vesicle
